Organism: Homo sapiens
Source: Probes & Drugs

Targets (4):
- HSD17B10 (hydroxysteroid 17-beta dehydrogenase 10): biochemical pActivity 4.5
- ALDH1A1 (aldehyde dehydrogenase 1 family member A1): biochemical pActivity 4.55
- HPGD (15-hydroxyprostaglandin dehydrogenase): biochemical pActivity 4.5
- KDM4E (lysine demethylase 4E): biochemical pActivity 4.55

Compound: WAY-330332
